Gene set: PMC3564263-msb201265-s13.xls-Nanog Down-SLC6A6
Species: Homo sapiens
Database: Enrichr library Rummagene signatures
Study: PMC3564263
Set type: gene sets mined from supplementary tables of open-access papers
Resource: https://rummagene.com/

Labelled down (175):
ACP3, AEBP2, AGO4, ALG13, ANXA7, APPBP2, ARHGAP12, ARHGAP18, ARMC8, ASCC2, ATN1, ATP2B1, ATXN3, BET1, BTRC, BZW1, CAND1, CCDC43, CCT4, CDC73, CDYL2, CHM, CHMP4B, CHMP4BP1, CHMP4C,
CNN3, CNOT6, CPOX, CREB1, CRLS1, CUL3, CUL5, CYP20A1, DDAH1, DGUOK, DMD, DNMT3A, DNMT3B, DUSP11, EEF1G, EIF4E, EIF4H, ELOC, ENAH, ERC1, ETV6, FGFR2, FYTTD1, FZD3, GAS2L3,
GFM1, GIT2, GLG1, GNAS, GPD2, GPR137B, GSK3B, GSPT1, GTF2E1, HADH, HNRNPC, HNRNPCL1, HNRNPCL2, HNRNPCL4, HSPA4, HSPA8, IDH1, IQGAP3, LETMD1, LRIG2, MAP4K3, MARCHF6, MBNL2, MDH1, MEMO1,
METAP2, MLLT10, MOB4, MTSS1, MYO1B, MYO9A, NDC1, NEDD4L, NID1, NKAP, NPAT, NUCKS1, NUP37, PAFAH1B2, PARVB, PCF11, PERP, PIGN, PKNOX1, PLD3, POU2F3, PRKAA1, PSMC6, PTPN2, PTPN22,
RAB11FIP5, RAB12, RACGAP1, RAD23B, RAN, RANBP2, RAP1A, RASGRP2, RBM39, RBMS1, RBPMS, RHBDD1, RIOK3, RPAIN, RPS3, RREB1, RSF1, RWDD4, SATB1, SCARB2, SEH1L, SEMA4B, SEPTIN8, SERBP1, SF3B1,
SF3B2, SLC12A7, SLC1A1, SLC44A1, SLC7A2, SMC6, SNX5, SP1, ST13, ST13P4, ST13P5, STAG1, STAG2, STARD4, STK24, STK38, SUCLG2, SUDS3, SUGT1, SYNCRIP, TBL1XR1, TBX3, TCF19, TIMM9, TLCD4,
TMEM106B, TMEM164, TMEM33, TMEM41B, TMEM64, TMPO, TUFM, UBE2E3, UBE2L3, UBE2L5, UBE2U, UBE2V2, UBR2, UCK2, UQCC1, VPS33B, WDR37, WIPF1, WWTR1, XPO1, YWHAB, YWHAE, YY1, ZMYM2, ZNF106
